# 1st molar

Organism: Mus musculus
Source: Alliance of Genome Resources curated wild-type expression
Aspect: anatomical structure

Genes expressed here (19):
- Barx1 (BarH-like homeobox 1): (TS26, RNA in situ) PMID:9541211; (TS23, RNA in situ) PMID:12489161; 2 more
- Jup (junction plakoglobin): (TS22, immunohistochemistry) PMID:11878758; (TS26, immunohistochemistry) PMID:11878758; 1 more
- Rps6ka6 (ribosomal protein S6 kinase A6): (TS24, RNA in situ) PMID:24416220
- Rps6ka2 (ribosomal protein S6 kinase A2): (TS24, RNA in situ) PMID:24416220
- Dsg2 (desmoglein 2): (TS22, immunohistochemistry) PMID:11878758; (TS24, immunohistochemistry) PMID:11878758
- Ncam1 (neural cell adhesion molecule 1): (TS22, RNA in situ) PMID:12489161; (TS23, RNA in situ) PMID:12489161
- Cdh1 (cadherin 1): (TS26, immunohistochemistry) PMID:11878758; (TS22, immunohistochemistry) PMID:11878758
- Dsg1a (desmoglein 1 alpha): (TS22, immunohistochemistry) PMID:11878758; (TS24, immunohistochemistry) PMID:11878758
- Rps6ka3 (ribosomal protein S6 kinase A3): (TS26, RNA in situ) PMID:24416220; (TS24, RNA in situ) PMID:24416220
- Jag2 (jagged 2): (TS26, RNA in situ) PMID:15721140
- Shh (sonic hedgehog signaling molecule): (TS22, RNA in situ) PMID:24416220
- Ctnnb1 (catenin beta 1): (TS22, immunohistochemistry) PMID:14997319
- Prrx2 (paired related homeobox 2): (TS24, RNA in situ) PMID:9403116; (TS22, RNA in situ) PMID:9403116; 1 more
- Sox9 (SRY (sex determining region Y)-box 9): (TS26, RNA in situ) PMID:9541211
- Pitx2 (paired-like homeodomain transcription factor 2): (TS21, RNA in situ) PMID:9541211; (TS26, RNA in situ) PMID:9541211; 1 more
- Fosb (Fos B proto-oncogene, AP-1 transcription factor subunit): (TS23, RNA in situ) PMID:41573682; (TS24, RNA in situ) PMID:41573682; 1 more
- Rps6ka1 (ribosomal protein S6 kinase A1): (TS24, RNA in situ) PMID:24416220; (TS26, RNA in situ) PMID:24416220
- Phex (phosphate regulating endopeptidase homolog, X-linked): (TS27, RNA in situ) PMID:9524191
- Cdh3 (cadherin 3): (TS22, immunohistochemistry) PMID:14997319

Further genes annotated to more specific terms (47):
- Adgre1 (adhesion G protein-coupled receptor E1)
- Bgn (biglycan)
- Bmpr1a (bone morphogenetic protein receptor, type 1A)
- Bmpr1b (bone morphogenetic protein receptor, type 1B)
- Bmpr2 (bone morphogenetic protein receptor type 2)
- Btrc (beta-transducin repeat containing protein)
- Ccn2 (cellular communication network factor 2)
- Cd68 (CD68 antigen)
- Cdc50b (cell division cycle 50 P4-ATPase accessory subunit B)
- Cdk4 (cyclin dependent kinase 4)
- Cdkn2b (cyclin dependent kinase inhibitor 2B)
- Col12a1 (collagen, type XII, alpha 1)
- Col14a1 (collagen, type XIV, alpha 1)
- Creb3l1 (cAMP responsive element binding protein 3-like 1)
- Csf1 (colony stimulating factor 1 (macrophage))
- Csf2 (colony stimulating factor 2 (granulocyte-macrophage))
- Csf3 (colony stimulating factor 3 (granulocyte))
- Dcn (decorin)
- Dspp (dentin sialophosphoprotein)
- Egfr (epidermal growth factor receptor)
- Erbb2 (erb-b2 receptor tyrosine kinase 2)
- Fmod (fibromodulin)
- Fn1 (fibronectin 1)
- Gja5 (gap junction protein, alpha 5)
- Hmga2 (high mobility group AT-hook 2)
- Hspg2 (perlecan (heparan sulfate proteoglycan 2))
- Ly6c1 (lymphocyte antigen 6 family member C1)
- Mir145a (microRNA 145a)
- Mir16-1 (microRNA 16-1)
- Mir16-2 (microRNA 16-2)
- Mir205 (microRNA 205)
- Mir214 (microRNA 214)
- Mir21a (microRNA 21a)
- Mir23b (microRNA 23b)
- Mir24-1 (microRNA 24-1)
- Mir24-2 (microRNA 24-2)
- Mir31 (microRNA 31)
- Pianp (PILR alpha associated neural protein)
- Postn (periostin, osteoblast specific factor)
- Prune2 (prune homolog 2)
- Rab23 (RAB23, member RAS oncogene family)
- Rgs8 (regulator of G-protein signaling 8)
- Runx2 (runt related transcription factor 2)
- Satb2 (special AT-rich sequence binding protein 2)
- Sdc1 (syndecan 1)
- Sema3b (sema domain, immunoglobulin domain (Ig), short basic domain, secreted, (semaphorin) 3B)
- Zfp354c (zinc finger protein 354C)

Identifier: EMAPA:38264
Parent terms: is a molar
Child terms with annotated genes: lower jaw 1st molar (55)
